# primary autosomal recessive microcephaly 6

Organism: Homo sapiens
Source: Alliance of Genome Resources disease annotations
Evidence codes: IAGP association of genotype and phenotype; IEA electronic annotation

A primary autosomal recessive microcephaly that has material basis in homozygous or compound heterozygous mutation in the CENPJ gene on chromosome 13q12.

Associated genes (1):
- CPAP (centrosome assembly and centriole elongation protein): implicated, IAGP | implicated via orthology, IEA based on Sas-4 (Dme)

Identifier: DOID:0070290
Synonyms: MCPH6
Parent terms: is a autosomal recessive primary microcephaly
